autosomal dominant distal hereditary motor neuronopathy 9
Caenorhabditis elegans, Alliance of Genome Resources disease annotations

An autosomal domiant distal hereditary motor neuronopathy that is characterized by juvenile onset of slowly progressive distal muscle weakness and atrophy affecting both the lower and upper limbs that has material basis in heterozygous mutation in the WARS gene on 14q32.2.

Identifier: DOID:0111212
Synonyms: DHMN9; distal hereditary motor neuronopathy type 9; distal hereditary motor neuronopathy type IX; distal hereditary motor neuropathy type IX; HMN9; HMND9
Parent terms: is a autosomal dominant distal hereditary motor neuronopathy
Evidence codes: IEA electronic annotation

Associated genes (1):
- wars-1 (Tryptophan--tRNA ligase, cytoplasmic): implicated via orthology, IEA based on WARS1 (Hsa)
